# thyroxine 5-deiodinase activity

Organism: Bos taurus
Source: Gene Ontology annotations
Aspect: molecular function
Evidence codes: IEA electronic annotation; ISS sequence or structural similarity

Catalysis of the reaction: 3,3',5'-triiodo-L-thyronine + iodide + acceptor + H+ = L-thyroxine + acceptor-H2.

Genes annotated directly (3):
- DIO1 (iodothyronine deiodinase 1): enables, IEA
- DIO2 (iodothyronine deiodinase 2): enables, IEA
- DIO3 (iodothyronine deiodinase 3): enables, IEA; ISS

Identifier: GO:0033798
Synonyms: inner ring-deiodinating pathway
Parent terms: is a oxidoreductase activity, acting on X-H and Y-H to form an X-Y bond
